GO term: formate biosynthetic process
Species: Homo sapiens
Database: Gene Ontology annotations
Description: The chemical reactions and pathways resulting in the formation of formate, also known as methanoate, the anion HCOO- derived from methanoic (formic) acid.
Identifier: GO:0015943
Synonyms: formate anabolism; formate biosynthesis; formate formation; formate synthesis; formic acid biosynthesis; formic acid biosynthetic process
Parent terms: is a formate metabolic process; is a monocarboxylic acid biosynthetic process
Aspect: biological process
Evidence codes: IEA electronic annotation

Genes annotated directly (3):
- MTHFD2 (methylenetetrahydrofolate dehydrogenase (NADP+ dependent) 2, methenyltetrahydrofolate cyclohydrolase): involved in, IEA
- MTHFD1L (methylenetetrahydrofolate dehydrogenase (NADP+ dependent) 1 like): involved in, IEA
- SHMT2 (serine hydroxymethyltransferase 2): involved in, IEA
